# CHEMBL77258

Organism: Homo sapiens
Source: DSigDB
Evidence: Therapeutic Target Database

Inhibitor (4):
MMP1, MMP12, MMP7, MMP13
